Organism: Homo sapiens
Source: Harmonizome dataset DisGeNET Gene-Disease Associations
Set type: disease
Association: gene-disease associations curated from genetic association studies
Measurement: genetic association by data aggregation from genome-wide association and other genetic association studies

Genes (25):
CBL CTBP2 UBR1 KIRREL3 TECTA FLII MYH10 CCND1 IGF1 CC2D2A BSX MYCN NDP BARX2 ETS1 NPHP1 JAM3 NRGN PACC1 AHI1 FLI1 TMEM67 NTM RPGRIP1L FZD4

Gene set: Jacobsen Distal 11Q Deletion Syndrome
Link: https://www.disgenet.org/browser/0/1/0/C0795841
